Organism: Candida parapsilosis CDC317
Source: Gene Ontology annotations
Aspect: cellular component
Evidence codes: IEA electronic annotation

Genes annotated directly (2):
- NTC1: part of, IEA
- TPS2 (trehalose-phosphatase): part of, IEA

GO term: alpha,alpha-trehalose-phosphate synthase complex (UDP-forming)
A protein complex that possesses alpha,alpha-trehalose-phosphate synthase (UDP-forming) and trehalose-phosphatase activities, and thus catalyzes two reactions in trehalose biosynthesis. In the complex identified in Saccharomyces, Tps1p has alpha,alpha-trehalose-phosphate synthase (UDP-forming) activity, Tps2p has trehalose 6-phosphate phosphatase activity; Tps3p is a regulatory subunit, and an additional subunit, Tsl1p, may be present.
Identifier: GO:0005946
Synonyms: trehalose-6-phosphate synthase complex; trehalose-6-phosphate synthase/phosphatase; UDP-glucose-glucosephosphate glucosyltransferase complex
Parent terms: is a transferase complex; part of cytoplasm
